Organism: Homo sapiens
Source: Enrichr library Rare Diseases AutoRIF Gene Lists
Set type: genes associated with a disease
Resource: https://amp.pharm.mssm.edu/geneshot/

Genes (13):
- LBP (lipopolysaccharide binding protein)
- DBI (diazepam binding inhibitor, acyl-CoA binding protein)
- NPB (neuropeptide B)
- MAL (mal, T cell differentiation protein (MAL blood group))
- ITCH (itchy E3 ubiquitin protein ligase)
- POR (cytochrome p450 oxidoreductase)
- KIT (KIT proto-oncogene, receptor tyrosine kinase)
- DENND2B (DENN domain containing 2B)
- DCN (decorin)
- TF (transferrin)
- SRI (sorcin)
- STAR (steroidogenic acute regulatory protein)
- BAD (BCL2 associated agonist of cell death)

Gene list: Pudendal Neuralgia
